male genitalia morphogenesis (GO:0048808)
Mus musculus, miEAA, GO Annotations indirect mature

microRNAs (23):
mmu-miR-126a-5p mmu-miR-17-5p mmu-miR-185-5p mmu-miR-1912-3p mmu-miR-1943-5p mmu-miR-20a-5p mmu-miR-210-3p mmu-miR-302c-3p mmu-miR-31-5p mmu-miR-344d-3p mmu-miR-344e-3p mmu-miR-3473a mmu-miR-410-3p mmu-miR-425-5p mmu-miR-466f-3p mmu-miR-467f mmu-miR-503-5p mmu-miR-664-3p mmu-miR-669a-3-3p mmu-miR-669a-3p mmu-miR-669m-3p mmu-miR-669o-3p mmu-miR-882
